Disease: disorder of iron metabolism and transport
Species: Homo sapiens
Database: GenCC gene-disease validity submissions
Identifier: MONDO:0017763

Genes (1):
- CP (ceruloplasmin): limited (autosomal dominant, Ambry Genetics)
